# Acute postoperative pain

Organism: Homo sapiens
Source: DisGeNET, all sources
Class: Sign or Symptom

Score below 0.1, mostly text-mined (8):
OPRM1, COMT, AMH, IL6, SST, UGT2B7, FLVCR1, TAOK3

UMLS: C2215257
